p53-Dependent G1 DNA Damage Response
Homo sapiens, Harmonizome dataset Reactome Pathways 2014

Link: http://www.reactome.org/PathwayBrowser/#/R-HSA-69563
Set type: pathway

Genes (57):
PSMD9, PSMB3, PSMA6, TP53, RPS27A, PSME1, PSMD4, PSMD14, PSMA3, PSMC2, UBC, PSMD2, PSMD1, PSMB5, PSMD3, PSMD8, PSMB9, PSMD5, PSMB11, PSMD6, PSMB8, UBB, PSMB6, PSMA5, CDK2,
PSMC4, CCNE1, PSMA1, PSMA4, PSMB7, PSMF1, PSMD7, PSMC1, PSMC3, PSMA8, ATM, CCNE2, PSME4, MDM2, PSMC5, COP1, PSMA7, PSMB1, PSMD11, PSMB10, PSMA2, PSME2, PSMD12, CDKN1A, PSMB4,
PSMB2, PSMC6, CDKN1B, PSMD10, UBA52, PSMD13, PSME3
